Set: pygm
Organism: Homo sapiens
Source: Harmonizome dataset GeneRIF Biological Term Annotations
Set type: biological term
Association: gene-biological term associations from literature-supported statements describing functions of genes
Measurement: association by literature curation
phosphorylase, glycogen, muscle. This gene encodes a muscle enzyme involved in glycogenolysis. Highly similar enzymes encoded by different genes are found in liver and brain. Mutations in this gene are associated with McArdle disease (myophosphorylase deficiency), a glycogen storage disease of muscle. Alternative splicing results in multiple transcript variants.[provided by RefSeq, Sep 2009] (NCBI Entrez Gene Database, 5837)

Genes (3):
- IL2 (interleukin 2)
- PYGM (glycogen phosphorylase, muscle associated)
- RAC1 (Rac family small GTPase 1)
